Regulator (lncRNA or gene): ENST
Species: Homo sapiens
Database: LncTarD

Positively regulated targets (6):
- AKT1 (AKT serine/threonine kinase 1): Papillary thyroid carcinoma, cell growth(+);cell invasion(+);cancer progression(+);PI3K/AKT signaling pathway(+); PMID 32791924
- p-PI3K: Papillary thyroid carcinoma, cell growth(+);cell invasion(+);cancer progression(+);PI3K/AKT signaling pathway(+); PMID 32791924
- PIK3CA (phosphatidylinositol-4,5-bisphosphate 3-kinase catalytic subunit alpha): Papillary thyroid carcinoma, cell growth(+);cell invasion(+);cancer progression(+);PI3K/AKT signaling pathway(+); PMID 32791924
- p-AKT: Papillary thyroid carcinoma, cell growth(+);cell invasion(+);cancer progression(+);PI3K/AKT signaling pathway(+); PMID 32791924
- NKX2-5 (NK2 homeobox 5): Hepatocellular carcinoma, warburg effect(+); PMID 34912471
- CDC25C (cell division cycle 25C): Papillary thyroid carcinoma, cell growth(+);cell invasion(+);cancer progression(+);PI3K/AKT signaling pathway(+); PMID 32791924

Negatively regulated targets (1):
- CHEK1 (checkpoint kinase 1): Papillary thyroid carcinoma, cell growth(+);cell invasion(+);cancer progression(+);PI3K/AKT signaling pathway(+); PMID 32791924
